MP_ENLARGED_EPIDIDYMIS
Mus musculus, MSigDB 2026.2.Mm, Mammalian Phenotype Ontology

increase in the average size of the elongated structure connected to the posterior surface of the testis that transports, stores, and matures spermatozoa between testis and vas deferens

Exact source: MP:0004931

Members (98):
- Apom (apolipoprotein M)
- Hid1 (HID1 domain containing)
- Creb3 (cAMP responsive element binding protein 3)
- AB124611 (cDNA sequence AB124611)
- Sox8 (SRY (sex determining region Y)-box 8)
- Katnip (katanin interacting protein)
- Rbm22 (RNA binding motif protein 22)
- 2510002D24Rik (RIKEN cDNA 2510002D24 gene)
- Spata22 (spermatogenesis associated 22)
- Shfl (shiftless antiviral inhibitor of ribosomal frameshifting)
- Xk (X-linked Kx blood group antigen, Kell and VPS13A binding protein)
- Emsy (EMSY, BRCA2-interacting transcriptional repressor)
- Cd300e (CD300E molecule)
- Katna1 (katanin p60 (ATPase-containing) subunit A1)
- Lrrc17 (leucine rich repeat containing 17)
- Plekha8 (pleckstrin homology domain containing A8)
- Cst9 (cystatin 9)
- Clasp1 (CLIP associating protein 1)
- Kcnj3 (potassium inwardly-rectifying channel, subfamily J, member 3)
- 2700097O09Rik
- Atp2b1 (ATPase, Ca++ transporting, plasma membrane 1)
- Prkab1 (protein kinase, AMP-activated, beta 1 non-catalytic subunit)
- Casc3 (exon junction complex subunit)
- Gpr65 (G-protein coupled receptor 65)
- Gkap1 (G kinase anchoring protein 1)
- Ecscr (endothelial cell surface expressed chemotaxis and apoptosis regulator)
- 4833420G17Rik (RIKEN cDNA 4833420G17 gene)
- Zfp558 (zinc finger protein 558)
- Slco4c1 (solute carrier organic anion transporter family, member 4C1)
- Peli3 (pellino 3)
- Naa50 (N(alpha)-acetyltransferase 50, NatE catalytic subunit)
- Bpifa2 (BPI fold containing family A, member 2)
- Gm14496 (predicted gene 14496)
- Cgnl1 (cingulin-like 1)
- Cdkn1a (cyclin dependent kinase inhibitor 1A)
- Adamts2 (ADAM metallopeptidase with thrombospondin type 1 motif 2)
- Lrit3 (leucine-rich repeat, immunoglobulin-like and transmembrane domains 3)
- Ssbp2 (single-stranded DNA binding protein 2)
- Klhl1 (kelch-like 1)
- Slitrk2 (SLIT and NTRK-like family, member 2)
- Tdrp (testis development related protein)
- Fam227b (family with sequence similarity 227, member B)
- Tst (thiosulfate sulfurtransferase, mitochondrial)
- Tmprss2 (transmembrane protease, serine 2)
- Chst8 (carbohydrate sulfotransferase 8)
- Cdk9 (cyclin dependent kinase 9)
- Calcb (calcitonin-related polypeptide, beta)
- Epha6 (Eph receptor A6)
- Gata2 (GATA binding protein 2)
- Sgpl1 (sphingosine phosphate lyase 1)
- Ranbp2 (RAN binding protein 2)
- Ids (iduronate 2-sulfatase)
- Btbd17 (BTB domain containing 17)
- Paqr8 (progestin and adipoQ receptor family member VIII)
- Gbgt1 (globoside alpha-1,3-N-acetylgalactosaminyltransferase 1)
- Hexb (hexosaminidase B)
- Zfp236 (zinc finger protein 236)
- Adamts15 (ADAM metallopeptidase with thrombospondin type 1 motif 15)
- Gt(ROSA)26Sor (gene trap ROSA 26, Philippe Soriano)
- Fkbp4 (FK506 binding protein 4)
- Adam26a (ADAM metallopeptidase domain 26A)
- Crybb3 (crystallin, beta B3)
- Kcnk18 (potassium channel, subfamily K, member 18)
- Slc6a14 (solute carrier family 6 (neurotransmitter transporter), member 14)
- Gprc5b (G protein-coupled receptor, family C, group 5, member B)
- Gpx1 (glutathione peroxidase 1)
- Ube2j2 (ubiquitin-conjugating enzyme E2J 2)
- Nr0b2 (nuclear receptor subfamily 0, group B, member 2)
- Gdap1 (ganglioside-induced differentiation-associated-protein 1)
- Tmem106b (transmembrane protein 106B)
- Egfl8 (EGF-like domain 8)
- Pdik1l (PDLIM1 interacting kinase 1 like)
- Slc25a18 (solute carrier family 25 (mitochondrial carrier), member 18)
- Rgcc (regulator of cell cycle)
- Cxcr2 (C-X-C motif chemokine receptor 2)
- Trex1 (three prime repair exonuclease 1)
- Nos3 (nitric oxide synthase 3, endothelial cell)
- Naa10 (N(alpha)-acetyltransferase 10, NatA catalytic subunit)
- Slc22a5 (solute carrier family 22 (organic cation transporter), member 5)
- Il20rb (interleukin 20 receptor beta)
- Foxi1 (forkhead box I1)
- Zc3h4 (zinc finger CCCH-type containing 4)
- Ubtf (upstream binding transcription factor, RNA polymerase I)
- Zfp398 (zinc finger protein 398)
- Lamtor1 (late endosomal/lysosomal adaptor, MAPK and MTOR activator 1)
- Mfsd2a (MFSD2 lysolipid transporter A, lysophospholipid)
- Phf19 (PHD finger protein 19)
- Slitrk1 (SLIT and NTRK-like family, member 1)
- Fndc3b (fibronectin type III domain containing 3B)
- Pcnp (PEST proteolytic signal containing nuclear protein)
- Anxa1 (annexin A1)
- Foxg1 (forkhead box G1)
- Scart2 (scavenger receptor family member expressed on T cells 2)
- Tmem174 (transmembrane protein 174)
- Sacm1l (SAC1 suppressor of actin mutations 1-like (yeast))
- Lhcgr (luteinizing hormone/choriogonadotropin receptor)
- Vti1a (vesicle transport through interaction with t-SNAREs 1A)
- Gas2l1 (growth arrest-specific 2 like 1)
